inflammatory abnormality of the skin
Homo sapiens, Harmonizome dataset GWASdb SNP-Phenotype Associations

Link: http://jjwanglab.org/gwasdb/gwasdb2/gwasdb2/go_trait/HP:0011123
Set type: phenotype
Association: gene-phenotype associations by manual GWAS curation
Measurement: genetic association by data aggregation from genome-wide association and other genetic association studies

Genes (214):
HLA-C, TNXB, C2, MUC22, TSBP1, IL13, CCHCR1, NOTCH4, NTN4, PELI1, HCP5, IL12B, TNF, ZNF365, ABHD16A, LST1, GLB1, TRAF3IP2, REV3L, HLA-DOB, KCNH7, LOC285626, MUC21, RNF5, TRIM15,
RAD50, PSORS1C1, TRIM40, DDR1, CSMD1, TCF19, MUCL3, MCCD1, ATP6V1G2-DDX39B, TNFAIP3, HCG22, GJB2, CAST, TYK2, NOS2, ZNF816-ZNF321P, TCHH, FBXL19, STAT2, FNDC3A, ZC3H12D, SPATA2, PRORP, RTEL1, IL23R,
SNORD48, KIF3A, TMEM232, HLA-A, COL6A5, CEP350, PRKAG2, SLC19A1, MAP3K5, COG6, DDX39B, PKDCC, RNF114, OAF, IMMP2L, ANO2, TFDP1, THTPA, WWOX, POLR3G, PPP3CA, CLEC16A, TSC1, NCF4, MAGI2,
BCL7C, IMPG2, LOC400655, PHF12, ANKRD55, LRRN2, ARHGAP31, ACO1, SETD1A, FTO, RYR2, THRB, EFCAB5, MYLK, TSPAN18, TMEM273, SOX5, ILF3, CGNL1, SF3A2, LOC646890, TMEM131L, RIGI, WHR1, TVP23A,
COL28A1, MAML2, CD244, NETO1, CHST8, INSC, PCBP1-AS1, LOC440040, STXBP6, ESPNP, CFAP161, FAM91A1, TGM6, RNF103-CHMP3, EXOC2, YPEL1, PPIL2, ELMO1, MBNL2, MAPK6, ANKRD44, NEDD4L, CNTNAP5, VPS13B, KIRREL3,
ADAMTS6, TMTC1, MS4A14, ITPR1, CTNND2, DZANK1, CDH13, SCG3, NCKAP5, IQSEC2, IL1R2, TSEN54, COL4A2, SEMA3A, GSDMB, ASL, SLC26A6, MAEL, LOC152225, ARVCF, CASP6, ZHX2, PALS2, BSND, PAPSS2,
SHLD2, MOB3B, CDH19, NPSR1, CRLS1, COL6A2, BAG3, LRP1B, HS3ST4, ETV7, ZNF605, PRR5L, TRPC4AP, GAK, DNAJC6, DPF3, LINC01194, AKAP13, CPEB2, FA2H, CEP72, MRPL4, UBE2L3, TCF4, GSDME,
TTLL5, ZC3H12C, CDH4, GSDMA, TMEM51-AS1, FUT2, CFAP77, SLC20A2, PEMT, ERBB4, SOS2, RFTN1, B3GALT5, BHMT2, PEX5, NCAM2, GGT7, NTRK2, CSF1R, NFKBIA, CSN3, DDAH1, LCN1, SMAD2, IGSF21,
CUX2, KIF24, ERAP1, YEATS2, PTGER3, UBR7, CHRNA2, CREB3L2, PVR, IPCEF1, ERAP2, BCL2, DNMT1, ADAMTSL1
